Organism: Homo sapiens
Source: miEAA, GO Annotations indirect mature

microRNAs (180):
hsa-miR-1253, hsa-miR-6866-5p, hsa-miR-4538, hsa-miR-4453, hsa-miR-1827, hsa-miR-3916, hsa-miR-5582-3p, hsa-miR-181d-5p, hsa-miR-708-5p, hsa-miR-17-5p, hsa-miR-490-5p, hsa-miR-20a-5p, hsa-miR-6760-5p, hsa-miR-664b-3p, hsa-miR-3132, hsa-miR-6892-5p, hsa-miR-4719, hsa-miR-5186, hsa-let-7d-5p, hsa-miR-548f-3p, hsa-miR-106b-5p, hsa-miR-551b-5p, hsa-miR-423-5p, hsa-miR-4698, hsa-miR-944,
hsa-miR-1260b, hsa-miR-4709-3p, hsa-miR-4495, hsa-miR-505-3p, hsa-miR-488-3p, hsa-miR-6073, hsa-miR-6502-3p, hsa-miR-4688, hsa-miR-548av-3p, hsa-miR-101-3p, hsa-miR-6133, hsa-miR-1238-3p, hsa-miR-16-5p, hsa-miR-548au-3p, hsa-miR-4510, hsa-miR-6834-5p, hsa-miR-8085, hsa-miR-6129, hsa-miR-3646, hsa-miR-106a-5p, hsa-miR-24-3p, hsa-miR-583, hsa-miR-520c-3p, hsa-miR-324-5p, hsa-miR-208b-3p,
hsa-miR-548ad-3p, hsa-miR-4475, hsa-miR-6130, hsa-miR-4484, hsa-miR-196b-5p, hsa-miR-500a-5p, hsa-miR-484, hsa-miR-3662, hsa-miR-324-3p, hsa-miR-15a-5p, hsa-let-7a-2-3p, hsa-miR-4732-5p, hsa-miR-107, hsa-miR-423-3p, hsa-miR-302d-5p, hsa-miR-4683, hsa-miR-29a-5p, hsa-let-7g-3p, hsa-miR-4303, hsa-miR-6504-3p, hsa-miR-130a-3p, hsa-miR-222-3p, hsa-miR-455-3p, hsa-miR-196a-5p, hsa-miR-3126-5p,
hsa-miR-3125, hsa-miR-1249-5p, hsa-miR-6134, hsa-miR-8059, hsa-miR-4293, hsa-miR-200c-3p, hsa-miR-877-5p, hsa-miR-424-3p, hsa-miR-545-5p, hsa-miR-548az-3p, hsa-miR-224-3p, hsa-miR-328-3p, hsa-miR-548a-3p, hsa-miR-320c, hsa-miR-369-3p, hsa-let-7a-5p, hsa-miR-302b-5p, hsa-miR-127-5p, hsa-miR-1270, hsa-miR-5681a, hsa-miR-7854-3p, hsa-miR-497-5p, hsa-miR-92a-3p, hsa-miR-545-3p, hsa-miR-7111-3p,
hsa-miR-4786-5p, hsa-miR-125b-5p, hsa-miR-1180-3p, hsa-miR-3606-5p, hsa-miR-5584-5p, hsa-miR-6822-5p, hsa-miR-615-3p, hsa-miR-620, hsa-miR-8084, hsa-miR-19a-3p, hsa-miR-4649-3p, hsa-miR-7162-3p, hsa-miR-6743-5p, hsa-miR-3924, hsa-let-7b-5p, hsa-miR-18a-3p, hsa-miR-195-5p, hsa-miR-1229-5p, hsa-miR-181b-5p, hsa-miR-4796-3p, hsa-miR-330-3p, hsa-miR-4471, hsa-miR-4251, hsa-miR-197-5p, hsa-miR-548e-3p,
hsa-miR-432-5p, hsa-miR-298, hsa-miR-567, hsa-miR-6875-5p, hsa-miR-1276, hsa-miR-4443, hsa-miR-935, hsa-miR-5093, hsa-miR-544b, hsa-miR-6780a-3p, hsa-miR-190a-3p, hsa-miR-548g-3p, hsa-miR-200b-3p, hsa-miR-208a-3p, hsa-miR-297, hsa-miR-92a-1-5p, hsa-miR-320b, hsa-miR-8055, hsa-miR-532-3p, hsa-miR-548ar-3p, hsa-miR-522-3p, hsa-miR-6770-5p, hsa-miR-3620-3p, hsa-miR-181c-5p, hsa-miR-424-5p,
hsa-miR-670-3p, hsa-miR-3672, hsa-miR-144-3p, hsa-miR-320a-3p, hsa-miR-181a-5p, hsa-miR-6838-5p, hsa-miR-193b-3p, hsa-miR-25-3p, hsa-miR-4311, hsa-miR-429, hsa-miR-6859-5p, hsa-miR-3688-3p, hsa-miR-6864-3p, hsa-miR-579-3p, hsa-miR-5696, hsa-miR-15b-5p, hsa-miR-6881-3p, hsa-miR-185-5p, hsa-miR-486-3p, hsa-miR-6750-5p, hsa-miR-6797-5p, hsa-miR-1229-3p, hsa-miR-6869-5p, hsa-miR-5011-5p, hsa-miR-6731-5p,
hsa-miR-3120-3p, hsa-miR-6127, hsa-miR-3908, hsa-miR-6515-5p, hsa-miR-186-5p

microRNA set: nuclear envelope lumen (GO:0005641)
